# regulation of developmental process

Organism: Macaca mulatta
Source: Gene Ontology annotations
Aspect: biological process
Further genes annotated only to more specific terms: 1360
Evidence codes: IEA electronic annotation

Any process that modulates the frequency, rate or extent of development, the biological process whose specific outcome is the progression of a multicellular organism over time from an initial condition (e.g. a zygote, or a young adult) to a later condition (e.g. a multicellular animal or an aged adult).

Genes annotated directly: involved in, IEA (30):
- SHH (sonic hedgehog signaling molecule)
- ERBB2 (erb-b2 receptor tyrosine kinase 2)
- TNFRSF1A (TNF receptor superfamily member 1A)
- LRRK2 (leucine rich repeat kinase 2)
- NOTCH4 (notch receptor 4)
- NOTCH2 (notch receptor 2)
- GATA2 (GATA binding protein 2)
- FMR1 (Fragile X messenger ribonucleoprotein 1)
- NF1 (neurofibromin 1)
- ADGRV1 (adhesion G protein-coupled receptor V1)
- HIF1AN (hypoxia inducible factor 1 subunit alpha inhibitor)
- CCN3 (cellular communication network factor 3)
- LMO4 (LIM domain only 4)
- NOTCH3 (notch receptor 3)
- TNF (tumor necrosis factor)
- SIRT2 (sirtuin 2)
- KIT (KIT proto-oncogene, receptor tyrosine kinase)
- FGF3 (fibroblast growth factor 3)
- CCN6 (cellular communication network factor 6)
- NOTCH1 (notch receptor 1)
- CSF1R (colony stimulating factor 1 receptor)
- CSF2 (colony stimulating factor 2)
- CCN2 (cellular communication network factor 2)
- GRN (granulin precursor)
- PTEN (phosphatase and tensin homolog)
- SIRT1 (sirtuin 1)
- BLK (BLK proto-oncogene, Src family tyrosine kinase)
- FYN (FYN proto-oncogene, Src family tyrosine kinase)
- GATA3 (GATA binding protein 3)
- VPS35 (VPS35 retromer complex component)

Identifier: GO:0050793
Parent terms: is a regulation of biological process
Regulates: regulates developmental process
Child terms with annotated genes: regulation of cell fate commitment (16); regulation of anatomical structure morphogenesis (467); regulation of development, heterochronic (1); regulation of cell differentiation (866); regulation of epidermis development (44); regulation of muscle organ development (24); regulation of developmental growth (118); regulation of hair follicle maturation (5); regulation of dendrite development (45); negative regulation of developmental process (470); positive regulation of developmental process (731); regulation of dendritic spine development (22); regulation of neural retina development (3); regulation of dermatome development (4); regulation of sclerotome development (1); regulation of neuron projection regeneration (11); regulation of synapse maturation (19); regulation of kidney development (21); regulation of bone trabecula formation (1); regulation of cardiac chamber formation (1); regulation of muscle tissue development (21); regulation of adipose tissue development (11); regulation of cardiac ventricle development (1); regulation of apoptotic process involved in development (3); regulation of vascular associated smooth muscle cell dedifferentiation (1); regulation of gonad development (10); regulation of multicellular organismal development (789); regulation of stem cell population maintenance (18); regulation of blood microparticle formation (2); regulation of ovarian follicle development (4); regulation of mesoderm development (2); regulation of anterior head development (2)
